Spinocerebellar tract degeneration
Homo sapiens, DisGeNET, all sources

UMLS: C1866751
Class: Disease or Syndrome

Score 0.1 to 0.3 (7):
ATXN1 GJB1 GCLC ATXN3 PLP1 ATXN2 TDP1

Score below 0.1, mostly text-mined (8):
APOE, CACNA1A, CRH, FXN, TGFB1, TK2, TTBK2, BEAN1
